PMC3654985 F4
Homo sapiens, Enrichr library PFOCR Pathways 2023

Study: PMC3654985
Set type: genes read from a pathway figure of a published paper
Resource: https://pfocr.wikipathways.org/

Genes (9):
PPARA, LPL, ATM, UBC, PLTP, BID, PERP, CPT2, PTEN
